Protein Synthesis: Glutamine
Mus musculus, SMPDB, Enrichment Map gene sets

Identifier: SMP0111862
Note: members projected from human orthologs

Genes (36):
Qars1, Rack1, Rpl11, Rpl13a, Rpl17, Rpl18, Rpl18a, Rpl19, Rpl22, Rpl23, Rpl24, Rpl26, Rpl32, Rpl37, Rpl39, Rpl4, Rpl7, Rplp1, Rplp2, Rps10, Rps11, Rps14, Rps15a, Rps16, Rps18,
Rps19, Rps21, Rps25, Rps26, Rps27, Rps3, Rps4x, Rps5, Rps7, Rps9, Rpsa
